# autosomal dominant intellectual developmental disorder 78

Organism: Danio rerio
Source: Alliance of Genome Resources disease annotations
Evidence codes: IEA electronic annotation

An autosomal dominant intellectual developmental disorder that is characterized by neurodevelopmental abnormalities including intellectual disability, language and motor delays, autism spectrum disorder, and epilepsy or seizures and that has material basis in heterozygous mutation in the INTS6 gene on chromosome 13q14.

Associated genes (2):
- ints6 (integrator complex subunit 6): implicated via orthology, IEA based on INTS6 (Hsa)
- ints6l (integrator complex subunit 6 like): implicated via orthology, IEA based on INTS6 (Hsa)

Identifier: DOID:0081467
Synonyms: INTELLECTUAL DEVELOPMENTAL DISORDER, AUTOSOMAL DOMINANT 78
Parent terms: is a autosomal dominant intellectual developmental disorder
